Set: PMC6872649-41419 2019 2120 MOESM5 ESM.xlsx-Top 50 Features DN IN SENSITIVE-Unnamed 0
Species: Homo sapiens
Database: Enrichr library Rummagene signatures
Study: PMC6872649
Set type: gene sets mined from supplementary tables of open-access papers
Resource: https://rummagene.com/

Labelled down (47):
MFAP5, GALNT5, DAB2, CPQ, POPDC3, KITLG, GULP1, PI15, LUM, ALPK2, EDIL3, ACTG2, NMRK1, PALMD, SEMA3C, POSTN, EPHA5, EDN1, LIPH, LOX, ABI3BP, CP, EFEMP1, SLC46A3, NT5DC1,
C1S, SLC2A12, AK5, CXCL14, PPFIA2, NEXN, FLRT2, LAYN, AHR, PDGFD, ME1, PRSS35, SLIT2, FZD6, AHNAK2, FERMT1, CALCRL, FBXO32, THBS1, GCNT1, ENPP1, MARCHF2
